Organism: Homo sapiens
Source: Harmonizome dataset GO Biological Process Annotations 2023
Set type: biological process
Association: gene-biological process associations from curated gene annotations
Measurement: association by literature curation

Genes (11):
CES1 CYP7A1 GPLD1 GRAMD1A GRAMD1B GRAMD1C LRP6 MYL1 OSBPL7 PTCH1 SMO

Set: cellular response to cholesterol
Any process that results in a change in state or activity of a cell (in terms of movement, secretion, enzyme production, gene expression, etc.) as a result of a cholesterol stimulus. (Gene Ontology, GO_0071397)
Link: http://amigo.geneontology.org/amigo/term/GO_0071397
